# Irf2 (interferon regulatory factor 2)

Organism: Mus musculus
Source: TFLink, small- and large-scale evidence

Targets (3078):
1700001O22Rik, 1700056E22Rik, 1700064H15Rik, 2200002D01Rik, 2310061I04Rik, 2610008E11Rik, 4930524J08Rik, 4933408J17Rik, 5730596B20Rik, 6820408C15Rik, 9130213A22Rik, 9430015G10Rik, 9530068E07Rik, A330017A19Rik, AA474408, Aaas, Aamp, Aar2, Aars2, Aarsd1, Abcc1, Abcc10, Abcf1, Abcf3, Abcg2,
Abhd12, Abhd17c, Abi2, Abitram, Abl1, Abr, Acaa1a, Acaca, Acadl, Acbd3, Acbd4, Acbd5, Acd, Acer3, Ache, Aco2, Acot2, Acot7, Acss2, Actb, Acte1, Actn1, Actr2, Actr3, Acvr1,
Acvr1b, Adam32, Adam33, Adamtsl4, Adar, Adck2, Add1, Adgrb3, Adh5, Adipor1, Adipor2, Adnp, Adprs, Adsl, Aen, Aff1, Afg2a, Afg3l1, Afmid, Agap1, Ago4, Ahcyl2, Ahdc1, Ahi1, Ahsa1,
Aimp1, Ak3, Akap10, Akr1b1, Akr1c14, Alad, Aldh1a2, Aldh1a3, Aldh3a1, Aldh3a2, Aldh9a1, Alg11, Alg12, Alg2, Alg5, Alkbh1, Alkbh3, Alkbh4, Alkbh6, Als2, Als2cl, Alyref, Ambra1, Amer1, Amotl1,
Amotl2, Amz2, Anapc1, Anapc11, Anapc15, Anapc16, Angel2, Angptl2, Ankrd10, Ankrd13c, Ankrd17, Ankrd9, Anp32a, Anp32e, Antkmt, Anxa3, Anxa5, Anxa8, Ap2s1, Ap3d1, Ap3m2, Ap3s1, Ap4b1, Ap4e1, Apaf1,
Apeh, Apobec1, Apobec3, Apol7a, Apol9a, Aqr, Arap1, Arf3, Arf4, Arfip2, Arhgap10, Arhgap11a, Arhgap12, Arhgap21, Arhgap26, Arhgap27, Arhgap31, Arhgap35, Arhgef17, Arhgef19, Arid3a, Arid3b, Arid4a, Arid4b, Arih1,
Ark2n, Arl1, Arl2, Arl5b, Arl6ip1, Armc8, Armc9, Armcx5, Armh3, Arpc4, Arrdc3, Arsg, Asah1, Asap1, Asb6, Ascc1, Ascc3, Asns, Aspa, Aspscr1, Asrgl1, Asxl1, Atad1, Atf4, Atf6,
Atf7, Atf7ip, Atg10, Atg12, Atg4b, Atl1, Atl3, Atn1, Atosa, Atp10a, Atp11c, Atp13a2, Atp1a1, Atp2a2, Atp5f1c, Atp5f1d, Atp5f1e, Atp5mc3, Atp5me, Atp5mf, Atp5mg, Atp5pb, Atp5pd, Atp5po, Atp6v0d1,
Atp7b, Atp8a1, Atp8b2, Atpaf1, Atpaf2, Atpsckmt, Atxn1, Atxn10, Atxn2l, Atxn7l1, Atxn7l2, Atxn7l3b, Auh, Avpi1, Axin2, Azi2, Azin1, B230307C23Rik, B2m, B3galt4, B3galt6, B4galt3, B4galt5, B4galt7, B9d1,
B9d2, Bace1, Bag1, Bag2, Bag6, Bahcc1, Banp, Baz2a, Baz2b, Bbs12, Bbs5, Bbs9, BC029722, BC049762, Bcar3, Bckdha, Bckdhb, Bckdk, Bcl11a, Bcl2l1, Bcl2l11, Bcl2l15, Bcl6, Bcl7c, Bcl9,
Bcl9l, Bclaf1, Bdnf, Bhlhe40, Bhlhe41, Bid, Birc2, Birc6, Blcap, Bloc1s1, Bloc1s6, Bltp1, Blzf1, Bmal2, Bmp2k, Bmp8b, Bmpr1b, Bmpr2, Bnip1, Bok, Bola2, Borcs6, Bptf, Brca1, Brd2,
Brd3, Brd7, Brd8, Brf1, Bri3, Bri3bp, Brip1, Brix1, Brme1, Brpf1, Bsg, Bst2, Btaf1, Btbd7, Btbd9, Btc, Btf3, Btrc, Bud31, Bzw1, C030005K15Rik, C1ra, C2, Cab39, Cachd1,
Cacnb2, Cacnb3, Cacng2, Cacng3, Cacul1, Cage1, Calcoco1, Cald1, Calhm6, Calm1, Calm2, Calm3, Calr, Camk1, Camk2d, Camta2, Cand1, Cant1, Capn15, Capn2, Capn5, Caprin2, Capzb, Card10, Carinh,
Cars2, Casd1, Cask, Casp12, Casp3, Casp4, Casp8, Casp8ap2, Cast, Cav1, Cavin1, Cbarp, Cbfa2t2, Cbfa2t3, Cbll1, Cbr4, Cbx1, Cbx5, Cc2d1a, Ccdc102a, Ccdc107, Ccdc116, Ccdc124, Ccdc163, Ccdc171,
Ccdc18, Ccdc40, Ccdc47, Ccdc59, Ccdc71, Ccdc73, Ccdc77, Ccdc87, Ccdc88c, Ccdc9, Ccdc92, Ccm2, Ccnc, Ccng2, Ccnj, Ccnl1, Ccnt2, Ccs, Cct3, Cct4, Cct5, Cct8, Cd14, Cd151, Cd164,
Cd274, Cd2ap, Cd320, Cd47, Cd82, Cdc123, Cdc25a, Cdc25b, Cdc26, Cdc34, Cdc37l1, Cdc42ep4, Cdc50a, Cdc5l, Cdca3, Cdca4, Cdca7, Cdca7l, Cdh17, Cdip1, Cdk11b, Cdk12, Cdk13, Cdk19, Cdk5rap3,
Cdk6, Cdk8, Cdkl2, Cdkn1b, Cdkn2a, Cdkn2b, Cdkn2c, Cds2, Cdsn, Cdt1, Cdv3, Cebpd, Celf2, Celf6, Celsr1, Celsr3, Cenpl, Cenps, Cenpu, Cenpv, Cep104, Cep120, Cep126, Cep170, Cep19,
Cep250, Cep290, Cep44, Cep70, Cept1, Cers2, Cfap126, Cfap263, Cfap299, Cfap52, Cfdp1, Cflar, Cgref1, Chac1, Chac2, Chchd4, Chd1, Chd2, Chd4, Chd6, Chd7, Cherp, Chfr, Chka, Chm,
Chmp1b2, Chmp3, Chmp4b, Chmp5, Chmp6, Chordc1, Chp1, Chpf, Chrac1, Chrd, Chrna1, Chst3, Chsy3, Chtf8, Chtop, Churc1, Ciao2a, Ciao3, Cic, Cilk1, Cipc, Cirbp, Ciz1, Ckap5, Clasp1,
Clcn2, Cldn12, Clec2d, Clic1, Clic4, Clic5, Clip2, Clk1, Clk4, Clns1a, Clock, Clp1, Clpb, Clstn1, Cltc, Cmc1, Cmpk1, Cmpk2, Cmtr1, Cnbp, Cnih4, Cnn3, Cnnm4, Cnot2, Cnot8,
Cnppd1, Cnpy3, Cntd1, Cntnap1, Cntrl, Coa3, Coa4, Coa5, Coa7, Coa8, Coasy, Cog3, Cog4, Cog8, Col1a1, Col8a1, Commd1, Commd1b, Commd4, Comt, Comtd1, Cop1, Cope, Copg1, Cops8,
Copz2, Coq10b, Coq2, Cox10, Cox16, Cox17, Cox18, Cox20, Cox7c, Coxfa4, Cp, Cpap, Cpeb3, Cplane1, Cpsf2, Cpsf4, Cpt1a, Cptp, Cr1l, Cracdl, Crat, Crbn, Creb5, Crebl2, Crebzf,
Cript, Crk, Crlf2, Crls1, Crot, Crtc2, Cryz, Csde1, Cse1l, Csf1, Csnk1a1, Csnk1d, Csnk1g1, Csnk1g2, Cst3, Cstdc2, Ctbp1, Ctbp2, Ctdp1, Ctdsp1, Ctif, Ctnna1, Ctnnal1, Ctnnb1, Ctps2,
Ctsl, Ctso, Ctu1, Ctu2, Ctxnd1, Cuedc1, Cuedc2, Cul1, Cul2, Cul5, Cux1, Cwc27, Cx3cl1, Cxcl10, Cxcl11, Cxcl16, Cxxc4, Cyb561, Cyb561a3, Cyb561d1, Cyb5d1, Cyb5d2, Cyb5r1, Cyb5r4, Cycs,
Cyp1b1, Cyp4v3, Cyp7b1, Cyren, Cyth1, Cyth2, Cyth3, Czib, D16Ertd472e, D3Ertd751e, D930048N14Rik, Dab2ip, Dact3, Dag1, Dap3, Dapk3, Dars2, Daxx, Dazap1, Dbnl, Dbr1, Dcaf1, Dcaf10, Dcaf13, Dcaf17,
Dclk1, Dclre1b, Dcps, Dctn5, Dcun1d3, Dcun1d4, Ddah1, Ddah2, Ddhd2, Ddias, Ddit3, Ddr2, Ddt, Ddx10, Ddx23, Ddx31, Ddx42, Ddx49, Ddx50, Ddx51, Ddx56, Ddx59, Ddx6, Ddx60, Deaf1,
Decr2, Dedd, Dedd2, Def6, Degs1, Dele1, Dennd10, Dennd1b, Dennd4b, Dennd5a, Denr, Deptor, Derl1, Derpc, Desi1, Dffb, Dgat2, Dgcr2, Dgkz, Dhrs13, Dhrs7, Dhx15, Dhx30, Dhx32, Dhx34,
Dhx35, Dhx40, Dhx58, Diablo, Diaph1, Dido1, Dimt1, Dipk1a, Dipk2a, Dis3l, Disp2, Dkc1, Dlg5, Dmac1, Dmac2l, Dmxl1, Dnaaf1, Dnaaf19, Dnai4, Dnai7, Dnaja1, Dnaja2, Dnaja3, Dnaja4, Dnajb6,
Dnajc18, Dnajc2, Dnajc24, Dnajc5, Dnajc8, Dnm1, Dnm3, Dnmt3a, Dnmt3b, Dnttip2, Dock1, Dock3, Dock7, Dohh, Donson, Dop1a, Dot1l, Dpagt1, Dph5, Dph6, Dph7, Dpm1, Dpm2, Dpp9, Dpy19l3,
Dpy30, Dr1, Dram1, Dram2, Drc3, Drc8, Drg1, Drg2, Dsel, Dst, Dstn, Dtl, Dtnb, Dtwd1, Dtx2, Dus2, Dusp1, Dusp10, Dusp11, Dusp12, Dusp28, Dusp6, Dusp7, Dvl1, Dvl3,
Dync1i2, Dync1li1, Dynll1, Dynll2, Dynlrb1, Dynlt1, Dynlt2b, Dyrk3, E2f1, E2f4, E2f6, Eaf1, Ecd, Ece2, Echs1, Ecpas, Edc3, Edem2, Edem3, Edrf1, Eea1, Eed, Eef1a1, Eef1akmt3, Eef1akmt4,
Eeig1, Eeig2, Efcab14, Efcab7, Efhd2, Efna1, Eftud2, Egln2, Egr4, Ehd4, Ehmt2, Eif1, Eif1b, Eif2ak1, Eif2ak2, Eif2ak4, Eif2b4, Eif2s2, Eif2s3x, Eif3c, Eif3d, Eif3k, Eif3m, Eif4a1, Eif4a2,
Eif4e, Eif4e2, Eif4g1, Eif4g2, Eif4g3, Eif5, Elac1, Elf3, Elf4, Elk4, Elmod2, Elob, Elp1, Elp2, Elp5, Emc1, Emc3, Eml1, Eml4, Eml6, Emsy, Enkd1, Enoph1, Enpp2, Enpp4,
Entr1, Entrep2, Eny2, Eogt, Ep300, Epb41l4b, Epc1, Epc2, Ephb4, Ephb6, Epm2a, Epn1, Eprs1, Eps8, Erap1, Erbb2, Ercc1, Ercc3, Ercc6l, Ereg, Erfe, Ergic2, Erh, Eri2, Ern1,
Erp29, Erp44, Espl1, Esyt1, Ets1, Ets2, Etv1, Etv6, Eva1c, Exd1, Exd2, Exo1, Exosc3, Exosc5, Exosc7, Exosc8, Ext1, Extl2, Ezr, F2rl1, F830016B08Rik, Faap20, Faf2, Fahd1, Fam110a,
Fam114a1, Fam120a, Fam133b, Fam168a, Fam20a, Fam20c, Fam222a, Fam222b, Fam227b, Fam53a, Fam78b, Fam98c, Fan1, Fancd2, Fance, Fancg, Fas, Fasn, Fastk, Fastkd1, Fat1, Fat4, Fblim1, Fbll1, Fbxl12,
Fbxl14, Fbxl18, Fbxl20, Fbxl4, Fbxo22, Fbxo30, Fbxo32, Fbxo33, Fbxo36, Fbxo42, Fbxo47, Fbxo5, Fbxo6, Fbxo7, Fbxw7, Fchsd2, Fem1a, Fen1, Fgd4, Fgf15, Fgf21, Fgfr1op2, Fhdc1, Flcn, Flnc,
Flot1, Flt3l, Flvcr1, Flvcr2, Fmr1, Fnbp1l, Fnbp4, Fndc3a, Fndc3b, Fndc7, Fntb, Fosl2, Foxf1, Foxj2, Foxo3, Foxo4, Foxred1, Fpgs, Fpgt, Fryl, Fst, Fth1, Ftl1, Ftsj3, Fubp3,
Fundc1, Furin, Fut1, Fut10, Fyco1, Fyttd1, G3bp1, G6pc3, Gadd45b, Gadd45g, Galk2, Galnt4, Gan, Ganc, Gar1, Gas2, Gatad2b, Gbe1, Gbp11, Gbp2, Gbp4, Gbp5, Gbp6, Gbp7, Gbp8,
Gbp9, Gcc1, Gchfr, Gcn1, Gcnt4, Gdpd1, Gemin7, Gemin8, Get4, Gfod1, Gga3, Ggnbp1, Ggnbp2, Ggps1, Ggt7, Ghdc, Ghitm, Gid4, Gid8, Gipc2, Glb1, Glcci1, Glce, Gli3, Glis1,
Glrx2, Glud1, Gm10428, Gm10643, Gm10717, Gm10722, Gm10961, Gm10964, Gm10974, Gm12185, Gm19684, Gm20431, Gm20715, Gm21738, Gm21985, Gm26620, Gm28047, Gm28051, Gm28557, Gm29427, Gm29609, Gm3336, Gm42674, Gm43302, Gm43552,
Gm4841, Gm4861, Gm49342, Gm5617, Gm6034, Gm7008, Gm9903, Gm9958, Gmeb1, Gmppb, Gmpr2, Gna13, Gnb1l, Gnb2, Gnb4, Gng10, Gnl1, Gnpat, Gnptab, Gnptg, Gns, Golm2, Gon7, Gorasp2, Gpalpp1,
Gpatch2l, Gpatch3, Gpbar1, Gpbp1l1, Gpc1, Gpc4, Gpcpd1, Gpr107, Gprasp1, Gps1, Gpx4, Gramd2a, Gramd4, Grcc10, Grhl2, Gripap1, Grk4, Grk5, Grn, Grwd1, Gsap, Gsdmd, Gse1, Gsk3b, Gss,
Gstcd, Gtf2f1, Gtf2h1, Gtf3a, Gtf3c2, Gtf3c4, Gtf3c6, Gtpbp2, Gtpbp8, Gucd1, Gxylt1, Gypc, Gys1, H13, H1f0, H2-DMa, H2-K1, H2-Q4, H2-T10, H2-T22, H2-T23, H2-T24, H2-T5, H2ac20, H2bc27,
H4c1, H4c14, H60b, Hacd3, Hap1, Has3, Haspin, Hat1, Haus2, Haus6, Haus8, Hax1, Hcfc1, Hcfc1r1, Hcfc2, Hdac4, Hdc, Hddc2, Hectd3, Hecw2, Helq, Helz2, Herc1, Herpud1, Hexa,
Hexim1, Hexim2, Hgfac, Hic1, Hint2, Hipk2, Hira, Hirip3, Hivep1, Hk2, Hlcs, Hmg20b, Hmga1, Hmga2, Hmgb1, Hmgcll1, Hmgcs1, Hmgn1, Hmgn2, Hmgxb3, Hnf1b, Hnrnpa0, Hnrnpa2b1, Hnrnpab, Hnrnpd,
Hnrnpdl, Hnrnph1, Hnrnpk, Hnrnpl, Hnrnpu, Homer3, Hoxa1, Hoxa4, Hoxa7, Hoxb9, Hoxd13, Hp1bp3, Hpcal4, Hps1, Hps3, Hps5, Hs2st1, Hsd17b11, Hsd3b7, Hsdl2, Hsf2bp, Hsp90ab1, Hsp90b1, Hspa4, Hspa5,
Hspa8, Hspa9, Hspb6, Hspb7, Hspe1, Hspg2, Htr6, Htra1, Htra2, Hus1, Hyal2, Hyal3, Ice2, Id1, Id3, Idh3g, Ifi204, Ifi211, Ifi35, Ifi44, Ifi47, Ifih1, Ifit1, Ifit1bl2, Ifit3,
Ifit3b, Ifitm3, Ifnar1, Ifnb1, Ifne, Ifrd1, Ifrd2, Ift20, Ift38, Ift46, Ift70a1, Iftap, Igf1, Igf1r, Igsf11, Igtp, Iigp1, Iigp1c, Ikbip, Ikzf2, Il10rb, Il15ra, Il17rc, Il1r1, Il1rap,
Il1rapl1, Il34, Il6, Il7, Ilrun, Immt, Impa2, Inf2, Ing2, Ino80, Ino80e, Inpp1, Insig2, Insr, Ints11, Ints12, Ints13, Ints2, Ints6, Ints7, Invs, Ippk, Iqank1, Iqcg, Iqgap3,
Irak1, Irak2, Irak3, Irf1, Irf2, Irf2bpl, Irf7, Irgm1, Irgm2, Irs1, Iscu, Isg15, Isg20, Isl1, Ism1, Isy1, Itch, Itgav, Itgb3bp, Itgb5, Itpka, Itprid2, Itprip, Jak2, Jarid2,
Jdp2, Jkamp, Jmjd7, Jrk, Jtb, Jun, Kank2, Kansl1, Kars1, Kash5, Kat2a, Kat7, Kat8, Katnbl1, Kbtbd2, Kbtbd6, Kbtbd7, Kcnab1, Kcnab2, Kcnb1, Kcnf1, Kcnj4, Kcnk2, Kcnq5, Kctd13,
Kctd2, Kdelr3, Kdg4, Kdm2b, Kdm3a, Kdm7a, Kdsr, Keap1, Khk, Kiaa0100, Kiaa0895, Kif11, Kif15, Kif17, Kif26b, Kif3b, Kif5b, Kifc3, Kifc5b, Kin, Klc1, Klf2, Klf7, Klf9, Klhdc1,
Klhdc8b, Klhl22, Klhl42, Klra2, Kmt2d, Kmt2e, Kmt5b, Kpna2, Kri1, Krt39, Krt83, Krtap1-5, Ksr1, Kxd1, L2hgdh, L3hypdh, Lama5, Lamc2, Lamtor1, Lamtor2, Lancl2, Larp4, Larp7, Lars1, Lck,
Lcmt2, Ldaf1, Ldhd, Ldlrad4, Lemd2, Lemd3, Leprot, Letm2, Lfng, Lgals3bp, Lgals9, Lias, Lif, Lims1, Lin9, Lipt2, Lmf2, Lmna, Lmo4, Lmtk3, Lrch1, Lrif1, Lrig1, Lrig2, Lrig3,
Lrp11, Lrp6, Lrr1, Lrrc1, Lrrc15, Lrrc27, Lrrc28, Lrrc40, Lrrc51, Lrrc57, Lrrc61, Lrrc75a, Lrrc8a, Lrrcc1, Lrrfip1, Lrriq3, Lrrk1, Lrwd1, Lsg1, Lsm11, Lsm12, Lsm14a, Lsm6, Lta4h, Ltbp1,
Ltbr, Luc7l, Luc7l2, Ly6e, Ly6g, Ly96, Lyset, Lysmd1, Lztfl1, Macir, Maco1, Mad1l1, Maea, Maf, Maf1, Maff, Mafg, Mafk, Magoh, Maip1, Man1a2, Man1b1, Man2b2, Man2c1, Map1lc3a,
Map2, Map2k2, Map3k12, Map3k5, Map3k6, Map3k7, Map4k1, Map4k3, Map4k4, Map7d1, Mapda, Mapk14, Mapkbp1, Mapre1, Marchf5, Marchf8, Marchf9, Marf1, Mars1, Mast4, Matr3, Max, Mboat2, Mbtd1, Mcat,
Mccc1, Mcfd2, Mcph1, Mcrs1, Mcu, Mcub, Mcur1, Mdm2, Mdm4, Me3, Meaf6, Med1, Med13l, Med16, Med22, Med31, Mef2a, Mef2c, Megf8, Meiob, Meis1, Memo1, Men1, Met, Metap1,
Metap1d, Mettl1, Mettl16, Mettl21a, Mettl22, Mettl25, Mettl28, Mettl4, Mex3c, Mfap1a, Mfap1b, Mfsd11, Mgat4b, Mgme1, Mia2, Micall1, Micos10, Micu2, Midn, Mier1, Mier2, Mif, Mif4gd, Miga1, Mims1,
Mindy1, Mipol1, Mis18bp1, Misfa, Mkks, Mknk2, Mlkl, Mllt1, Mllt10, Mlst8, Mmaa, Mmachc, Mmgt2, Mnt, Moap1, Mob1a, Mob3c, Mob4, Mocs3, Mogat1, Mogs, Mon1b, Morn1, Mosmo, Mov10,
Mpdu1, Mppe1, Mpzl1, Mr1, Mras, Mrgbp, Mrpl13, Mrpl18, Mrpl20, Mrpl24, Mrpl30, Mrpl32, Mrpl34, Mrpl39, Mrpl4, Mrpl40, Mrpl48, Mrps18b, Mrps18c, Mrps27, Mrps35, Mrps5, Mrps7, Mrto4, Msantd3,
Msi2, Msl1, Msl2, Msl3, Msrb3, Mta2, Mtarc2, Mtbp, Mterf3, Mtg1, Mtg2, Mtif2, Mtmr2, Mtmr4, Mtmr9, Mus81, Mutyh, Mvb12a, Mvb12b, Mx2, Myc, Myd88, Mydgf, Myef2, Myg1,
Myo10, Myo19, Myo1c, Myo5a, Myo5b, Mysm1, N4bp2, Naa12, Naa20, Naa25, Naa38, Nabp1, Nabp2, Nacc2, Nadk2, Nae1, Nagpa, Nags, Nanp, Nans, Napepld, Nav1, Nav2, Naxe, Nbn,
Nbr1, Ncaph2, Ncbp1, Ncbp2, Ncbp3, Nceh1, Nck2, Ncln, Ncoa2, Ncoa6, Ncor2, Ndc80, Ndfip1, Ndufa10, Ndufa11, Ndufa13, Ndufa7, Ndufa9, Ndufaf8, Ndufb9, Ndufs4, Nebl, Nectin1, Nedd4, Nedd8,
Nek4, Nek7, Nek9, Nemp1, Neu2, Nexn, Nf1, Nfatc2ip, Nfe2l1, Nfix, Nfkb1, Nfkbib, Nfkbid, Nfkbiz, Nfs1, Nfx1, Nfyc, Nhlrc3, Niban2, Ninl, Nip7, Nipsnap2, Nit1, Nit2, Nkiras1,
Nkiras2, Nktr, Nle1, Nmbr, Nme2, Nme7, Nmi, Nmnat2, Nnmt, Noc4l, Nod1, Nol10, Nop10, Nop14, Nop53, Nop58, Noxo1, Npc1, Npepl1, Nphp4, Nprl3, Nr1d1, Nr1h2, Nr1h4, Nr1h5,
Nr2c1, Nr2f6, Nr4a1, Nr6a1, Nras, Nrde2, Nrip1, Nrm, Nrp2, Nrros, Nsd3, Nsf, Nsfl1c, Nsmce1, Nsmce4a, Nsmf, Nsrp1, Nsun3, Nsun5, Nsun6, Nt5c, Nt5c3, Nt5dc1, Nt5dc3, Nt5e,
Ntmt1, Ntn3, Nubp2, Nucb1, Nucks1, Nudcd3, Nudt12, Nudt13, Nudt2, Nudt4, Nudt5, Nudt6, Nuf2, Numb, Nup153, Nup205, Nup214, Nup50, Nup54, Nup85, Nupr1, Nusap1, Nutf2, Oas1b, Oas1c,
Oas3, Oasl1, Oasl2, Ocel1, Ociad1, Oga, Ogfr, Olfml3, Orc6, Osbp2, Osbpl1a, Osbpl5, Osbpl6, Oser1, Osgin1, Otud4, Otud6b, Oxct1, Oxsr1, P2ry1, P2ry2, P4hb, Pabir1, Pabpc1, Pacsin2,
Pafah1b3, Pafah2, Pagr1b, Paip2b, Pak6, Palb2, Pank2, Paox, Paqr7, Pard3, Pard6a, Parg, Parl, Parn, Parp10, Parp11, Parp12, Parp14, Parp3, Parp4, Parp9, Pask, Patj, Patz1, Paxx,
Pbdc1, Pcbp1, Pcgf1, Pcgf2, Pcgf5, Pcif1, Pcm1, Pcmt1, Pcna, Pcnp, Pcnx3, Pcolce, Pcsk4, Pcsk6, Pcyox1, Pdap1, Pdcl3, Pde4b, Pde9a, Pdik1l, Pdk1, Pdlim4, Pdp1, Pdrg1, Pds5a,
Pdss1, Pdss2, Pdzd8, Peds1, Pef1, Peli1, Pex12, Pex13, Pex19, Pex5, Pfdn2, Pfdn4, Pfkfb2, Pfkfb3, Pgap1, Pgap2, Pgap3, Pgap6, Pgghg, Pgls, Pgm3, Phactr1, Phactr4, Pheta1, Phf11,
Phf12, Phf13, Phf14, Phf21b, Phf3, Phf5a, Phip, Phka1, Phlda2, Phldb1, Phospho1, Phrf1, Pi4kb, Picalm, Piezo1, Pigb, Pigf, Pigk, Pigw, Pigx, Pigyl, Pih1d1, Pih1d2, Pik3c2a, Pik3cb,
Pik3ip1, Pik3r2, Pik3r3, Pim3, Pin1, Pip4k2a, Pip5kl1, Pisd, Pitx2, Pjvk, Pkm, Pkmyt1, Pkn1, Pla1a, Pla2g2e, Pla2g4a, Plaa, Plagl2, Plaur, Plcg1, Plcxd2, Plec, Plekha2, Plekha4, Plekhf2,
Plekhg2, Plekhm3, Plekho1, Plin2, Plod3, Plppr3, Plscr1, Pltp, Plxna3, Plxnd1, Pmepa1, Pmf1, Pmm2, Pmpca, Pmvk, Pnkd, Pnp, Pnpt1, Pnrc1, Pofut1, Pofut2, Pogz, Pold3, Poldip3, Pole4,
Polr1c, Polr1d, Polr1e, Polr2b, Polr2e, Polr2g, Polr2h, Polr2i, Polr2j, Polr2l, Polr2m, Polr3b, Polr3c, Pomp, Pomt1, Popdc2, Ppa1, Ppa2, Ppia, Ppid, Ppm1a, Ppm1g, Ppm1k, Ppm1l, Ppme1,
Ppp1r10, Ppp1r14b, Ppp1r37, Ppp1r3f, Ppp1r7, Ppp2r1a, Ppp2r5d, Ppp3ca, Ppp3cc, Ppp4c, Ppp4r1, Ppp4r3b, Ppp5c, Pprc1, Pqbp1, Pradc1, Pramel12, Prcc, Prcp, Prdm15, Prdm2, Prdx1, Prdx2, Prdx5, Prdx6,
Prelid3b, Prkag2, Prkar2a, Prkra, Prmt2, Procr, Proser1, Proser3, Prpf19, Prpf4, Prpf6, Prpsap1, Prr3, Prrc2c, Prrg4, Prss12, Prss23, Prtn3, Prx, Psap, Psenen, Psip1, Psma2, Psma4, Psma6,
Psmb1, Psmb3, Psmb4, Psmb6, Psmb8, Psmb9, Psmc2, Psmc3, Psmc5, Psmd1, Psmd2, Psme1, Psme2, Psme3, Psmg4, Pstk, Ptbp1, Ptcd1, Ptdss1, Ptdss2, Ptges3, Ptgfrn, Ptgr2, Ptgr3, Ptk2,
Ptma, Ptov1, Ptp4a1, Ptpa, Ptpn1, Ptpn22, Ptpn3, Ptpn4, Ptpn5, Ptpra, Ptpre, Ptprs, Pts, Pttg1ip, Puf60, Pus1, Pus10, Pusl1, Pwwp2b, Pxylp1, Qki, Qrich1, Qtgal, Rab11a, Rab11b,
Rab11fip2, Rab21, Rab27a, Rab31, Rab33b, Rab35, Rab3ip, Rab5c, Rab5if, Rab8b, Rabac1, Rabgap1, Rabggtb, Rac1, Rack1, Rad1, Rad18, Rad51c, Rad54b, Raet1e, Rai14, Ralgps2, Ramac, Ramp2, Rap1gap,
Rap1gds1, Rapgef2, Rapgef6, Rarg, Rasa2, Rassf1, Rassf7, Rbck1, Rbl1, Rbl2, Rbm15b, Rbm26, Rbm43, Rbm47, Rbm6, Rbm7, Rbms1, Rbms2, Rbmxl1, Rbsn, Rc3h1, Rc3h2, Rcan1, Rcbtb1, Rccd1,
Rce1, Rchy1, Rcn1, Rcor1, Rcor2, Rcor3, Rdh10, Rdh11, Rdh5, Rdm1, Relb, Reps1, Retreg2, Retreg3, Rexo4, Rexo5, Rfc4, Rfesd, Rfng, Rfx1, Rfx5, Rgl1, Rgl2, Rgs12, Rhbdd1,
Rhbdd3, Rheb, Rhebl1, Rhod, Rhoq, Rhpn2, Ribc1, Rigi, Riok1, Riok2, Riox2, Rmdn3, Rmi1, Rmnd5a, Rnaseh2a, Rnd2, Rnd3, Rnf10, Rnf111, Rnf115, Rnf121, Rnf145, Rnf157, Rnf166, Rnf170,
Rnf181, Rnf185, Rnf2, Rnf213, Rnf217, Rnf220, Rnf24, Rnf31, Rnf38, Rnf39, Rnf44, Rnf6, Rnmt, Rnpep, Rnpepl1, Rock1, Romo1, Rpa1, Rpap1, Rpf1, Rpf2, Rpl13, Rpl13a, Rpl14, Rpl15,
Rpl18, Rpl18a, Rpl19, Rpl22, Rpl22l1, Rpl23, Rpl23a, Rpl24, Rpl26, Rpl27, Rpl28, Rpl29, Rpl30, Rpl35, Rpl35a, Rpl36a, Rpl39, Rpl41, Rpl5, Rpl7, Rpl7a, Rpl7l1, Rpl8, Rpl9, Rplp2,
Rpp25l, Rpp30, Rprd1b, Rprd2, Rps10, Rps11, Rps14, Rps17, Rps18, Rps19, Rps2, Rps20, Rps23, Rps25, Rps27l, Rps28, Rps3, Rps5, Rps6ka1, Rps6kb1, Rps6kc1, Rps7, Rptor, Rras, Rras2,
Rreb1, Rrm2, Rrn3, Rrp12, Rrp15, Rrp36, Rrp9, Rrs1, Rsad2, Rsbn1, Rsl1d1, Rsl24d1, Rspo3, Rsrp1, Rtcb, Rtf1, Rtp4, Rtraf, Rubcn, Rufy1, Rufy2, Rundc3a, Rusf1, Rwdd1, Rwdd2a,
Rxra, Rybp, S100a14, S100a3, Sac3d1, Sack1g, Sack1h, Sacm1l, Samd10, Samd12, Samd9l, Sardh, Sars1, Sart3, Sash1, Satb2, Sbf2, Sbno1, Sc5d, Scaf1, Scamp3, Scamp4, Scamp5, Scarb1, Scarb2,
Scd2, Scg2, Schip1, Sclt1, Scly, Scnm1, Scrt1, Sdc4, Sdccag8, Sdf4, Sec14l1, Sec16a, Sec22b, Sec22c, Sec23b, Sec24a, Sec24b, Sec31a, Sec61a1, Sec61b, Sec61g, Secisbp2, Secisbp2l, Seh1l, Sel1l3,
Selenof, Selenow, Sema3a, Sema3c, Sema5a, Senp1, Senp7, Sephs2, Septin11, Septin7, Serhl, Serinc4, Serpinb2, Serpinb9, Sertad1, Set, Setd1a, Setd2, Setd5, Setd7, Setx, Sf1, Sfmbt1, Sfrp1, Sfswap,
Sfxn5, Sgk1, Sgms2, Sh2b3, Sh2d5, Sh3bgrl2, Sh3glb2, Sh3kbp1, Sh3rf2, Shank2, Sharpin, Shb, Shc4, Shcbp1l, Shf, Shfl, Shroom3, Shroom4, Sigmar1, Sik3, Sinhcaf, Sir2l1, Sirt1, Sirt2, Sirt4,
Sirt6, Six1, Skic2, Skp1, Slc12a2, Slc12a6, Slc12a9, Slc16a6, Slc19a3, Slc20a1, Slc22a15, Slc22a21, Slc22a23, Slc25a1, Slc25a10, Slc25a22, Slc25a30, Slc25a39, Slc25a44, Slc25a51, Slc25a53, Slc29a1, Slc2a1, Slc2a13, Slc2a9,
Slc30a7, Slc35a5, Slc35b1, Slc35b2, Slc35b4, Slc35d1, Slc35e1, Slc35e3, Slc35e4, Slc35f5, Slc38a1, Slc38a12, Slc38a2, Slc39a1, Slc39a13, Slc39a6, Slc39a9, Slc41a1, Slc44a1, Slc44a2, Slc4a11, Slc50a1, Slc6a9, Slc72a1, Slc75a1,
Slc9a2, Slc9a8, Slfn8, Slirp, Slit2, Slk, Slx1b, Slx4ip, Smad2, Smad3, Smad5, Smad7, Smagp, Smarca4, Smarca5, Smarcc1, Smarcd1, Smarce1, Smc2, Smchd1, Smcr8, Smg5, Smg8, Smim10l1, Smim11,
Smim14, Smim29, Smim33, Smndc1, Smox, Smurf1, Smyd4, Smyd5, Snd1, Snip1, Snrnp70, Snrpb, Snrpb2, Snrpc, Snrpd3, Snta1, Snw1, Snx1, Snx12, Snx13, Snx16, Snx17, Snx19, Snx21, Snx3,
Snx4, Snx5, Snx9, Soat2, Socs1, Socs2, Sos2, Spata1, Spata6l, Spats1, Spc25, Spcs1, Spdl1, Specc1, Specc1l, Sphk1, Sphk2, Spop, Sppl2a, Spred1, Spred2, Sprr2h, Spsb1, Spsb3, Sptlc2,
Spty2d1, Sqstm1, Src, Srcap, Srd5a3, Srek1ip1, Srfbp1, Srm, Srp19, Srpra, Srrt, Srsf1, Srsf11, Srsf2, Srsf3, Srsf4, Srsf9, Srxn1, Ss18, Ss18l1, Ssb, Ssbp1, Ssbp3, Ssc4d, Ssrp1,
Ssu72, St13, St6gal1, Stag1, Stam, Stam2, Stard10, Stard13, Stard9, Stat6, Stau2, Stk24, Stk25, Stk38, Stk38l, Stk40, Stoml2, Ston1, Stra6, Strn4, Stx12, Stx16, Stx4a, Stx8, Stxbp4,
Suco, Suds3, Sumf1, Sumo3, Supt3, Supt5, Supt6, Supv3l1, Surf6, Swsap1, Swt1, Syde2, Syncrip, Syne2, Synj2, Synj2bp, Sys1, Syt7, Syvn1, Tacc3, Taco1, Tada3, Taf10, Taf12, Taf1b,
Taf5l, Taf7, Taf8, Tanc1, Tanc2, Tango2, Tap1, Tap2, Tapbp, Tapbpl, Tapt1, Tardbp, Tasor, Tasor2, Tasp1, Tatdn1, Tax1bp1, Tbc1d20, Tbc1d24, Tbc1d9b, Tbcb, Tbck, Tbk1, Tbkbp1, Tbl1xr1,
Tbpl1, Tbx3, Tcaim, Tcea2, Tceanc, Tcf3, Tcf4, Tcf7, Tcf7l2, Tcirg1, Tcof1, Tcp1, Tcp11l1, Tcp11l2, Tdg, Tdrd7, Tead2, Tec, Telo2, Tent2, Tent4a, Tent5d, Terf1, Terf2, Terf2ip,
Tes, Tesmin, Tet3, Tex14, Tex22, Tex261, Tex9, Tfam, Tfap4, Tfdp1, Tfdp2, Tfeb, Tgfa, Tgif2, Tgtp1, Tgtp2, Thada, Thap11, Thap4, Thbs1, Them6, Thnsl1, Thoc3, Thoc6, Thra,
Thsd7a, Thumpd3, Tial1, Tiam2, Tigit, Timcc, Timm17b, Timm21, Timm23, Timmdc1, Tinagl1, Tinf2, Tiparp, Tipin, Tirap, Tjp1, Tjp2, Tle1, Tle6, Tlk2, Tlr12, Tlr3, Tm2d1, Tm4sf1, Tm7sf3,
Tm9sf1, Tm9sf4, Tma16, Tmbim1, Tmbim4, Tmbim6, Tmc6, Tmc8, Tmco1, Tmco4, Tmed10, Tmed2, Tmed5, Tmeff1, Tmem100, Tmem106a, Tmem116, Tmem123, Tmem126a, Tmem126b, Tmem129, Tmem131, Tmem131l, Tmem140, Tmem144,
Tmem150c, Tmem161a, Tmem168, Tmem18, Tmem183a, Tmem184b, Tmem186, Tmem192, Tmem198, Tmem198b, Tmem229b, Tmem242, Tmem258, Tmem33, Tmem40, Tmem42, Tmem43, Tmem44, Tmem60, Tmem63a, Tmem64, Tmem79, Tmem80, Tmem82, Tmem87a,
Tmem87b, Tmem88, Tmem94, Tmem9b, Tmie, Tmppe, Tmt1a, Tmtc2, Tmtc3, Tmub2, Tmx1, Tmx3, Tnfaip1, Tnfaip2, Tnfrsf14, Tnfrsf21, Tnfrsf22, Tnk2, Tnpo2, Tnpo3, Tnrc6a, Tnrc6b, Tnrc6c, Toe1, Tom1l1,
Tomm40l, Top2a, Top3a, Tor1aip1, Tor2a, Tor3a, Tpm1, Tpm3, Tpm4, Tpp2, Tpra1, Tprg1l, Tpt1, Tpx2, Trabd2b, Traf2, Traf5, Trafd1, Traj30, Trak2, Trappc10, Trappc14, Trappc2, Trappc2b, Trappc6b,
Trbj2-2, Trbj2-3, Trbj2-4, Trbj2-5, Trbj2-7, Trib3, Trim11, Trim12a, Trim12c, Trim2, Trim21, Trim25, Trim26, Trim3, Trim30a, Trim30d, Trim34a, Trim35, Trim37, Trim39, Trim45, Trim5, Trim56, Trip12, Trip4,
Trmo, Trmt112, Trmt1l, Trmt61a, Trp53bp1, Trp53bp2, Trp53inp2, Trpc4ap, Trpm7, Tsc1, Tsen54, Tsku, Tsn, Tspan4, Tsr3, Tstd2, Ttc14, Ttc33, Ttc39d, Ttc8, Ttc9c, Tti1, Tti2, Ttl, Ttll13,
Ttll7, Ttyh3, Tubb2a, Tubb4b, Tubd1, Tubg1, Tubgcp4, Tubgcp6, Tulp1, Tut7, Twf2, Twist1, Twnk, Txlnb, Txn2, Txndc15, Txnrd2, Tyw3, Tyw5, U2af1, U2af1l4, U2surp, Uap1, Uap1l1, Uba52,
Uba7, Ubald1, Ube2b, Ube2d2a, Ube2d3, Ube2e3, Ube2h, Ube2j1, Ube2j2, Ube2k, Ube2q1, Ube2q2, Ube2v1, Ubl3, Ubl5, Ubl7, Ublcp1, Ubqln4, Ubr2, Ubr3, Ubr4, Ubr5, Ubr7, Ubtd2, Ubxn2b,
Ubxn6, Ucp2, Ufsp1, Ugcg, Uhrf1, Ulk2, Ulk4, Unc119, Unc13d, Unc50, Unc5b, Unk, Upf1, Upf3a, Upp2, Uqcc2, Uqcc6, Uqcrc2, Urb2, Urgcp, Use1, Usf1, Usf3, Usp1, Usp18,
Usp28, Usp36, Usp37, Usp43, Usp46, Usp47, Usp48, Usp5, Usp53, Usp6nl, Usp9x, Uspl1, Utp14a, Utp18, Utp20, Utp25, Utp4, Uxs1, Vamp3, Vamp5, Vangl1, Vangl2, Vars1, Vdac2, Vegfa,
Vgll4, Vipas39, Vldlr, Vmac, Vmn1r4, Vmp1, Vopp1, Vps11, Vps13b, Vps18, Vps26c, Vps35, Vps51, Vps52, Vps9d1, Vrk3, Vsig10, Vti1b, Vwa5a, Wars1, Wasf2, Washc1, Wbp11, Wbp4, Wdr25,
Wdr26, Wdr31, Wdr38, Wdr45, Wdr5, Wdr62, Wdr74, Wdr77, Wdr82, Wdr90, Wdsub1, Wdtc1, Wee1, Wls, Wnk1, Wsb1, Wtap, Wwc2, Wwp1, Xaf1, Xiap, Xk, Xndc1, Xntrpc, Xpnpep3,
Xpo6, Xrcc5, Xrcc6, Xrn1, Yaf2, Yap1, Yars2, Yif1a, Yipf2, Yipf3, Yjefn3, Ykt6, Yod1, Ypel3, Ythdf1, Ywhab, Ywhae, Ywhah, Ywhaz, Zbed6, Zbp1, Zbtb1, Zbtb17, Zbtb18, Zbtb2,
Zbtb20, Zbtb24, Zbtb25, Zbtb26, Zbtb38, Zbtb40, Zbtb44, Zbtb45, Zbtb6, Zbtb7a, Zc3h11a, Zc3h12c, Zc3h15, Zc3h4, Zc3h6, Zc3h7a, Zc3hav1, Zcchc14, Zcchc2, Zcchc3, Zcchc7, Zdhhc14, Zdhhc17, Zdhhc21, Zdhhc3,
Zdhhc9, Zeb1, Zfand2a, Zfand2b, Zfand3, Zfand5, Zfas1, Zfp106, Zfp113, Zfp119b, Zfp12, Zfp143, Zfp148, Zfp202, Zfp207, Zfp212, Zfp213, Zfp219, Zfp24, Zfp248, Zfp260, Zfp263, Zfp276, Zfp277, Zfp280d,
Zfp316, Zfp335, Zfp341, Zfp354b, Zfp365, Zfp369, Zfp37, Zfp384, Zfp39, Zfp397, Zfp40, Zfp407, Zfp438, Zfp444, Zfp455, Zfp46, Zfp473, Zfp512b, Zfp568, Zfp57, Zfp580, Zfp593, Zfp598, Zfp623, Zfp628,
Zfp644, Zfp646, Zfp652, Zfp655, Zfp661, Zfp664, Zfp668, Zfp687, Zfp688, Zfp692, Zfp707, Zfp708, Zfp709, Zfp74, Zfp740, Zfp758, Zfp764l1, Zfp768, Zfp771, Zfp820, Zfp866, Zfp871, Zfp879, Zfp933, Zfp935,
Zfp942, Zfp943, Zfp944, Zfp945, Zfp963, Zgrf1, Zhx3, Zic4, Zkscan17, Zkscan5, Zmiz1, Zmiz2, Zmym4, Zmynd15, Zmynd19, Zmynd8, Znfx1, Znhit1, Znhit6, Zranb2, Zscan2, Zscan29, Zswim2, Zswim6, Zup1,
Zwint, Zzef1, Zzz3
